# PMC10356106-Table 1.xlsx-DN miRNA Targeted gene-Gene Symbol

Organism: Homo sapiens
Source: Enrichr library Rummagene signatures
Set type: gene sets mined from supplementary tables of open-access papers
Resource: https://rummagene.com/

Labelled down (30):
INSIG1, CCNA2, BIRC8, CCND1, TGFB1, TIAM1, MMP9, KDM6B, NCOA3, SP1, CDK6, XIAP, PIK3C2A, KCTD15, PHACTR2, IGF1R, DDX6, PLEKHA2, HMGB1, CCND2, RHOBTB3, PTEN, DNMT1, PRKCE, MMP2,
RMND5A, VEGFA, BCL2, IGFBP5, RNF11

Study: PMC10356106
